Organism: Caenorhabditis elegans
Source: WormEnrichr library Coexpression Predicted GO Biological Process 2018
Set type: genes predicted for the term from their co-expression with genes already linked to it

Genes (167):
ani-1, apc-1, apc-17, apr-1, aspm-1, athp-2, atl-1, atm-1, bmk-1, C17G10.1, capg-2, cdk-1, cep-1, cid-1, cku-70, coh-3, coh-4, cpsf-1, cpsf-3, crml-1, cua-1, czw-1, dcr-1, ddx-17, dna-2,
drh-1, drh-3, drp-1, drsh-1, dsh-2, efl-1, eftu-2, emb-5, ergo-1, eri-1, F25G6.9, F56D2.2, fbxl-2, gcn-2, gip-1, gld-3, glp-1, gon-4, gpaa-1, hcf-1, hcp-1, hcp-2, him-1, him-17, hira-1,
hsr-9, htp-3, icp-1, ifet-1, imb-2, imb-3, immt-2, ints-1, ints-2, isw-1, K12D12.5, klp-19, let-363, lex-1, lin-35, lin-5, mcm-10, mcm-4, mcm-7, mdf-1, mel-28, mes-4, met-2, mett-10, mre-11,
msh-2, msh-6, mtr-4, mus-101, mut-14, mut-7, nasp-2, nfi-1, nmy-2, nop-1, npp-10, npp-11, npp-14, npp-15, npp-19, npp-21, npp-3, npp-5, npp-6, npp-8, ntl-2.2, orc-1, pam-1, par-4, parg-1,
pash-1, patr-1, pgap-1, plk-1, pold-1, pole-1, prp-8, psme-4, rad-50, rad-51, rga-3, rgr-1, rnr-1, rod-1, rpa-1, rpn-2, rrf-1, rrf-3, rtel-1, scc-1, sec-8, sel-10, sep-1, sftb-1, sin-3,
skp-1, slc-17.2, smc-4, smgl-2, spd-2, spd-5, spt-16, spt-5, srgp-1, such-1, sun-1, swsn-2.2, syf-1, syf-3, T16G12.6, tba-2, tbcd-1, tbg-1, teg-4, tftc-3, thoc-1, tim-1, top-2, tpp-2, tra-2,
trr-1, uba-2, ubq-1, ubr-1, ubr-5, ufd-3, ulp-2, usip-1, usp28, vps-16, vps-18, wrn-1, xpo-7, zen-4, ZK524.4, zyg-12, zyg-9

Set: nuclear pore distribution (GO:0031081)
